# protein localization to ciliary inversin compartment

Organism: Caenorhabditis elegans
Source: Gene Ontology annotations
Aspect: biological process
Evidence codes: IBA biological aspect of ancestor

A process in which a protein is transported to, or maintained in, a location within a ciliary inversin compartment.

Genes annotated directly (3):
- mlt-4 (ANK_REP_REGION domain-containing protein): involved in, IBA
- nphp-2 (ANK_REP_REGION domain-containing protein): involved in, IBA
- T28D6.4 (Nephrocystin 3-like N-terminal domain-containing protein): involved in, IBA

Identifier: GO:1904108
Synonyms: protein localisation in ciliary inversin compartment; protein localisation to ciliary inversin compartment; protein localization in ciliary inversin compartment
Parent terms: is a protein localization to cilium
